Organism: Homo sapiens
Source: miEAA, miRTarBase mature

microRNAs (5):
- hsa-miR-16-5p
- hsa-miR-330-3p
- hsa-miR-3120-3p
- hsa-miR-545-3p
- hsa-miR-26b-5p

microRNA set: DHX35
